# GOBP_DOUBLE_STRAND_BREAK_REPAIR_VIA_ALTERNATIVE_NONHOMOLOGOUS_END_JOINING

Organism: Mus musculus
Source: MSigDB 2026.2.Mm, GO biological process

double-strand break repair via alternative nonhomologous end joining

Members (9):
Helq, Hmces, Lig3, Nbn, Plk1, Polq, Ppp1ca, Rhno1, Topbp1

Exact source: GO:0097681
